GO term: cell-cell adhesion mediated by integrin
Species: Mus musculus
Database: Gene Ontology annotations
Description: The attachment of one cell to another cell via an integrin, a heterodimeric adhesion receptor formed by the non-covalent association of particular alpha and beta subunits.
Identifier: GO:0033631
Synonyms: cell-cell adhesion mediated by integrin complex
Parent terms: is a cell adhesion mediated by integrin; is a cell-cell adhesion
Aspect: biological process
Evidence codes: IBA biological aspect of ancestor; IDA direct assay; IEA electronic annotation; IMP mutant phenotype; ISO sequence orthology; ISS sequence or structural similarity

Genes annotated directly (12):
- Adam9 (ADAM metallopeptidase domain 9): involved in, IBA
- Icam1 (intercellular adhesion molecule 1): involved in, IBA; IEA; ISO
- Icam2 (intercellular adhesion molecule 2): involved in, IBA
- Icam4 (intercellular adhesion molecule 4): involved in, IBA; IEA; ISO
- Icam5 (intercellular adhesion molecule 5, telencephalin): involved in, IBA; IEA; ISO
- Itga5 (integrin alpha 5 (fibronectin receptor alpha)): acts upstream of or within, IMP PMID:8557754
- Itgb1 (integrin beta 1 (fibronectin receptor beta)): involved in, IEA
- L1cam (L1 cell adhesion molecule): acts upstream of or within, IMP PMID:8557754
- Npnt (nephronectin): involved in, IDA PMID:19342381
- Plpp3 (phospholipid phosphatase 3): involved in, ISS; IEA; ISO
- Tcam1 (testicular cell adhesion molecule 1): involved in, IBA
- Vcam1 (vascular cell adhesion molecule 1): involved in, IBA; ISO

Genes annotated directly: involved in, ISO (5):
- Itga4 (integrin alpha 4)
- Itgad (integrin, alpha D)
- Itgam (integrin alpha M)
- Itgb2 (integrin beta 2)
- Itgb2l (integrin beta 2-like)

Genes annotated directly: involved in, IEA; ISO (4):
- Itgal (integrin alpha L)
- Itgax (integrin alpha X)
- Itga2b (integrin alpha 2b)
- Itgb3 (integrin beta 3)
